Relations of Homo sapiens SPATA18 in curated interaction databases, through Pathway Commons

SPATA18 interacts with AIMP2 (IntAct/BioGRID) [PMID 32296183]; BCAR1 (BioGRID) [PMID 33001583]; CARD10 (IntAct/BioGRID) [PMID 32296183]; CCDC102B (IntAct/BioGRID) [PMID 32296183]; CEP128 (IntAct/BioGRID) [PMID 26638075]; DDX39A (BioGRID) [PMID 32393512]; EFHC2 (IntAct/BioGRID) [PMID 32296183]; GAS8 (IntAct/BioGRID) [PMID 32296183]; GOLGA2 (IntAct/BioGRID) [PMID 32296183]; HOXA1 (IntAct/BioGRID) [PMID 32296183]; LRIF1 (IntAct/BioGRID) [PMID 32296183]; MAD1L1 (IntAct/BioGRID) [PMID 32296183]; ODF2 (IntAct/BioGRID) [PMID 26638075]; PAXIP1 (BioGRID) [PMID 22990118]; PIBF1 (BioGRID) [PMID 32296183]; PLK1 (BioGRID) [PMID 25659891]; PTEN (BioGRID) [PMID 30631154]; STAU1 (BioGRID) [PMID 30948266]; TACC3 (IntAct/BioGRID) [PMID 32296183]; TGM7 (IntAct/BioGRID) [PMID 32296183]; YWHAB (IntAct/BioGRID) [PMID 36931259]; YWHAE (IntAct/BioGRID) [PMID 35271311, 36931259]; YWHAG (IntAct/BioGRID) [PMID 35271311, 36931259]; YWHAH (IntAct/BioGRID) [PMID 28514442, 33961781, 36931259]; YWHAQ (IntAct/BioGRID) [PMID 36931259].
SPATA18 interacts with YWHAZ (IntAct/BioGRID) [PMID 36931259].